microRNA set: Rab2a
Species: Mus musculus
Database: miEAA, NPInter mature

microRNAs (2):
- mmu-miR-96-5p
- mmu-miR-182-5p
